# Hyperuricemia

Organism: Homo sapiens
Source: Human Phenotype Ontology gene annotations

The concentration of uric acid in the blood circulation is above the upper limit of normal.

Genes with this phenotype in their diseases (32):
- ABCG2 (ATP binding cassette subfamily G member 2 (JR blood group)): gout (OMIM:138900)
- ACAT1 (acetyl-CoA acetyltransferase 1): Beta-ketothiolase deficiency (ORPHA:134, very frequent)
- ADRA2A (adrenoceptor alpha 2A): lipodystrophy, familial partial, type 8 (OMIM:620679, 1/3)
- ALDOB (aldolase, fructose-bisphosphate B): hereditary fructose intolerance (OMIM:229600); Hereditary fructose intolerance (ORPHA:469, occasional)
- ALMS1 (ALMS1 centrosome and basal body associated protein): Alstrom syndrome (OMIM:203800)
- CLDN16 (claudin 16): renal hypomagnesemia 3 (OMIM:248250, 3/3)
- FBP1 (fructose-bisphosphatase 1): Fructose-1,6-bisphosphatase deficiency (ORPHA:348, frequent)
- G6PC1 (glucose-6-phosphatase catalytic subunit 1): glycogen storage disease due to glucose-6-phosphatase deficiency type IA (OMIM:232200, 1/5)
- HMGCL (3-hydroxy-3-methylglutaryl-CoA lyase): 3-hydroxy-3-methylglutaric aciduria (ORPHA:20, frequent); 3-hydroxy-3-methylglutaric aciduria (OMIM:246450)
- HNF1B (HNF1 homeobox B): HNF1B-related autosomal dominant tubulointerstitial kidney disease (ORPHA:93111, occasional); renal cysts and diabetes syndrome (OMIM:137920, frequent)
- HPRT1 (hypoxanthine phosphoribosyltransferase 1): Lesch-Nyhan syndrome (ORPHA:510, very frequent); Lesch-Nyhan syndrome (OMIM:300322, 1/1); hypoxanthine guanine phosphoribosyltransferase partial deficiency (OMIM:300323); 1 more
- HSPB8 (heat shock protein family B (small) member 8): myopathy, myofibrillar, 13, with rimmed vacuoles (OMIM:621078, 1/1)
- LMAN1 (lectin, mannose binding 1): Combined deficiency of factor V and factor VIII (ORPHA:35909, very rare)
- LMNA (lamin A/C): familial partial lipodystrophy, Dunnigan type (OMIM:151660, 3/6)
- MCFD2 (multiple coagulation factor deficiency 2, ER cargo receptor complex subunit): Combined deficiency of factor V and factor VIII (ORPHA:35909, very rare)
- MUC1 (mucin 1, cell surface associated): tubulointerstitial kidney disease, autosomal dominant, 2 (OMIM:174000)
- MYC (MYC proto-oncogene, bHLH transcription factor): Burkitt lymphoma (ORPHA:543, frequent)
- PFKM (phosphofructokinase, muscle): Glycogen storage disease due to muscle phosphofructokinase deficiency (ORPHA:371, frequent); glycogen storage disease VII (OMIM:232800)
- PHKA2 (phosphorylase kinase regulatory subunit alpha 2): glycogen storage disease IXa1 (OMIM:306000, 1/5)
- PHKB (phosphorylase kinase regulatory subunit beta): glycogen storage disease IXb (OMIM:261750, 1/5)
- PPARG (peroxisome proliferator activated receptor gamma): PPARG-related familial partial lipodystrophy (OMIM:604367); PPARG-related familial partial lipodystrophy (ORPHA:79083, occasional)
- PRPS1 (phosphoribosyl pyrophosphate synthetase 1): Severe phosphoribosylpyrophosphate synthetase superactivity (ORPHA:411543, very frequent); Mild phosphoribosylpyrophosphate synthetase superactivity (ORPHA:411536, very frequent); phosphoribosylpyrophosphate synthetase superactivity (OMIM:300661, 9/9)
- PYGM (glycogen phosphorylase, muscle associated): glycogen storage disease V (OMIM:232600, 2/5)
- REN (renin): familial juvenile hyperuricemic nephropathy type 2 (OMIM:613092)
- SARS2 (seryl-tRNA synthetase 2, mitochondrial): hyperuricemia-pulmonary hypertension-renal failure-alkalosis syndrome (OMIM:613845, 3/3)
- SEC61A1 (SEC61 translocon subunit alpha 1): hyperuricemic nephropathy, familial juvenile type 4 (OMIM:617056, 3/6); severe congenital neutropenia 11 (OMIM:620674, 1/1)
- SH2B1 (SH2B adaptor protein 1): Distal 16p11.2 microdeletion syndrome (ORPHA:261222, frequent)
- SLC17A3 (solute carrier family 17 member 3): uric acid concentration, serum, quantitative trait locus 4 (OMIM:612671, 2/2)
- SLC37A4 (solute carrier family 37 member 4): glycogen storage disease Ib (OMIM:232220); Glycogen storage disease due to glucose-6-phosphatase deficiency type Ib (ORPHA:79259, very frequent); glycogen storage disease Ib (OMIM:232240)
- TNFRSF11A (TNF receptor superfamily member 11a): Juvenile Paget disease (ORPHA:2801, very frequent)
- TNFRSF11B (TNF receptor superfamily member 11b): Juvenile Paget disease (ORPHA:2801, very frequent); juvenile Paget disease (OMIM:239000)
- UMOD (uromodulin): familial juvenile hyperuricemic nephropathy type 1 (OMIM:162000, 100/130)

Genes in whose patients this phenotype was looked for and not seen (1):
- MOCS3 (molybdenum cofactor synthesis 3): Molybdenum cofactor deficiency, type B2 (OMIM:621373, 0/2)

Identifier: HP:0002149
Synonyms: Elevated uric acid concentration; Elevated uric acid level; Elevated uric acid level in blood; High blood uric acid level; Hyperuricaemia; Increased uric acid concentration
Parent terms: is a Azotemia; is a Abnormal circulating nucleobase concentration
